Gene list: PMC7158159 F6
Species: Homo sapiens
Database: Enrichr library PFOCR Pathways 2023
Study: PMC7158159
Set type: genes read from a pathway figure of a published paper
Resource: https://pfocr.wikipathways.org/

Genes (11):
- BRAF (B-Raf proto-oncogene, serine/threonine kinase)
- CA2 (carbonic anhydrase 2)
- FYN (FYN proto-oncogene, Src family tyrosine kinase)
- GRK4 (G protein-coupled receptor kinase 4)
- GRP (gastrin releasing peptide)
- MPL (MPL proto-oncogene, thrombopoietin receptor)
- NR1I4 (nuclear receptor subfamily 1 group I member 4)
- PDK1 (pyruvate dehydrogenase kinase 1)
- PLP2 (proteolipid protein 2)
- SRC (SRC proto-oncogene, non-receptor tyrosine kinase)
- STAT3 (signal transducer and activator of transcription 3)
